Organism: Rattus norvegicus
Source: Gene Ontology annotations
Aspect: biological process
Evidence codes: IBA biological aspect of ancestor; IDA direct assay; IEA electronic annotation; IMP mutant phenotype; ISO sequence orthology

Genes annotated directly (9):
- Denr (density regulated reinitiation and release factor): involved in, IEA; ISO
- Dhx29 (DExH-box helicase 29): involved in, IEA; ISO
- Eif2d (eukaryotic translation initiation factor 2D): involved in, IEA; IBA; ISO
- Eif2s3 (eukaryotic translation initiation factor 2 subunit gamma): involved in, IBA
- Eif2s3y (eukaryotic translation initiation factor 2, subunit 3, structural gene Y-linked): involved in, IBA
- Eif5 (eukaryotic translation initiation factor 5): involved in, IMP PMID:10805737; IDA PMID:8464924
- Mcts1 (MCTS1, re-initiation and release factor): involved in, ISO
- Mtif2 (mitochondrial translational initiation factor 2): involved in, ISO
- Rps2 (ribosomal protein S2): involved in, IMP PMID:344063

GO term: formation of translation preinitiation complex
The joining of the small ribosomal subunit, ternary complex, and mRNA.
Identifier: GO:0001731
Synonyms: formation of translation pre-initiation complex; translation preinitiation complex assembly
Parent terms: is a protein-RNA complex assembly; part of cytoplasmic translational initiation
